Relations of Homo sapiens UMAD1 in curated interaction databases, through Pathway Commons

UMAD1 interacts with BIRC2 (IntAct/BioGRID) [PMID 30561431]; DDX39A (BioGRID) [PMID 32393512]; GABARAPL1 (IntAct/BioGRID) [PMID 32296183]; RBCK1 (IntAct/BioGRID) [PMID 30561431]; SHARPIN (IntAct/BioGRID) [PMID 30561431]; TFG (IntAct/BioGRID) [PMID 26496610]; TH (IntAct/BioGRID) [PMID 32296183]; TNIP1 (IntAct/BioGRID) [PMID 30561431]; TNIP2 (BioGRID) [PMID 27609421]; TRAF2 (IntAct/BioGRID) [PMID 30561431]; TSG101 (BioGRID) [PMID 35271311]; VPS37B (BioGRID) [PMID 35271311].